Organism: Homo sapiens
Source: DGIdb

Targets (11):
- ABCC9 (ATP binding cassette subfamily C member 9): potentiator; ChEMBL
- SULT1A1 (sulfotransferase family 1A member 1): PharmGKB
- CYP2C9 (cytochrome P450 family 2 subfamily C member 9): DTC
- CALCA (calcitonin related polypeptide alpha): TTD
- KCNJ1 (potassium inwardly rectifying channel subfamily J member 1): TEND, TdgClinicalTrial
- CYP1A2 (cytochrome P450 family 1 subfamily A member 2): DTC
- KCNJ11 (potassium inwardly rectifying channel subfamily J member 11): activator, potentiator; ChEMBL, GuideToPharmacology
- CYP2D6 (cytochrome P450 family 2 subfamily D member 6 (gene/pseudogene)): DTC
- KCNJ8 (potassium inwardly rectifying channel subfamily J member 8): activator; GuideToPharmacology
- CYP3A4 (cytochrome P450 family 3 subfamily A member 4): DTC
- CYP2C19 (cytochrome P450 family 2 subfamily C member 19): DTC

Compound: MINOXIDIL
